Organism: Homo sapiens
Source: Harmonizome dataset Roadmap Epigenomics Histone Modification Site Profiles
Set type: histone modification site profile
Association: gene-histone modification site profile associations by modification of histone near gene in cell or tissue
Measurement: histone DNA-binding by ChIP-seq

Genes (2164):
MRTFA, ERICH6, ADAMTS6, HOMEZ, ARL6IP6, LOC284080, CRADD, COA5, MRPL55, MANBA, KDM2A, ARL1, KRABD4, EXOSC1, CDADC1, DPCD, SHFL, FICD, GGCT, COPS9, MAP3K7CL, CLPB, EEA1, FLVCR1-DT, ACADS,
HLA-H, MCM2, FAM156A, ARFIP1, CEP89, KLHL22, DEDD, C14orf119, ANKRD49, SIRAL1, EPC2, FBF1, KAT5, RBIS, MIR4767, CEP131, ATG5, CHMP4A, C3AR1, KREMEN2, HTR7P1, GSTCD, MOB4, LSM10, SLF2,
GAB2, LOC440461, KAZALD1, CTBP1, ATG16L2, LOC642846, CR2, HFE, CLN5, ARFGEF2, MANF, GBA1LP, BICD1, HSPBP1, KCTD13, KIF4A, DHRS4, ECD, CENPP, DFFB, CENPBD1P, ATRAID, IFITM2, KLHL8, ALKBH4,
IRF2BP1, HACD3, FAM162A, LINC00339, PSMA3-AS1, DPY19L3, CEP83, ARHGEF26-AS1, CCDC62, ATP6V0A1, DERL3, MPHOSPH10, AUNIP, HAX1, INTS3, LOC100130950, CENATAC, CTTNBP2NL, DNAJC25, ARSK, HDHD5-AS1, F5, C5orf24, PAXX, GAS1,
MIR146A, CDC123, KIF15, CTDSPL2, MIER1, EBP, AASS, MIR564, BAG5, LOC100499489, DNAI2, MCMBP, GADD45G, INPP5F, LRRC23, CITED1, CLPTM1L, LZTFL1, IMMP1L, EXOSC5, DLD, KDM2B, CCND2, BTBD6, GLIPR1L2,
INIP, ISG15, ATG4A, HTATIP2, ATE1, CHCHD4, C1QBP, MCF2L2, CFAP298, MRM2, ILDR2, IFT140, MBOAT7, CEBPZ, KATNBL1, CDIPT, FAF2, GAN, VPS50, GUSBP5, ACP5, HID1, DNAJC10, IPO9, ABTB1,
UTP4, CEP170, MPND, FAM86C2P, KPNA5, DCAKD, DNM3, MRPL46, CAMLG, HNRNPUL2-BSCL2, HNRNPA1L2, FTCDNL1, APOOL, EFCAB12, CLN8, CDHR2, SAMTOR, CCDC159, KCTD2, CCNQ, FAM218A, HPDL, LRRC40, HDAC3, MICAL3,
ARG2, CCDC150, CMTM3, SLC33A2, TMEM266, NDUFAF8, ERBB3, GMDS, NOCT, CYB5B, MIR1304, CFH, GPR63, FRMD5, BTF3L4, SLC49A4, MYORG, H6PD, FBXL17, DHPS, CCT2, ASB2, CBX7, KLHDC3, FAM185A,
CPEB3, EMP1, CA13, ATP11A, CDC37L1, KNOP1, HP1BP3, APEX1, MPHOSPH8, MRPL47, EFCAB7, DZANK1, CES2, ANKEF1, MRNIP, MAP2K7, GLRX5, DCTN5, AZIN1, E2F8, DUSP14, INPP5K, DYNLT3, CRABP2, MRPL37,
CCT5, IRGQ, EXPH5, KICS2, LRRC47, MT1X, EEF1E1, ESRRA, KNL1, KDM1B, LACC1, LIG1, LCOR, COL19A1, CMPK2, ILF2, ALOX5, HILPDA, HPD, ACAD11, B3GNT9, LIN52, HAVCR2, LOC100506469, CRYZL1,
BUD31, GRAMD1C, GMPPB, HERC6, GSDMD, ABCB8, CTNNBL1, METTL8, CSTF2, DELE1, HLTF, CAPS2, ATP10D, EDEM2, MPI, MCC, HPCAL4, MAF1, GLT8D1, ELAC2, DAP3, CALY, ASB16-AS1, DONSON, ERMAP,
GOLGA8A, BLM, HRH2, DIDO1, MIR9-2, DNAJB5, SVBP, DCPS, EIF6, LRP10, MLH3, MTMR9, FERMT2, YJU2, KIAA0232, MYBBP1A, ATXN1L, INTS15, COG3, CHMP6, DOLPP1, MTMR12, ESAM, EXOC3-AS1, LRSAM1,
GPSM2, HPS1, EHMT1, KRAS, FCF1, ASNS, MTTP, ARID5B, GPHRA, GNAZ, FAM117B, BPGM, E2F7, LOC100507501, GOLGA2, D2HGDH, C1orf56, INGX, EIF1AD, CBY1, KLHL12, AIM2, IRF8, ARHGAP21, CENPO,
BCAS2, CPPED1, MIR330, COPZ1, CARD11, ATP5PF, GOLT1B, CENPH, HSBP1L1, MBD3, ANXA4, CCP110, HADH, MRPL17, LOC100507462, CCNB2, MLF1, MBNL3, MFN1, ENTPD5, RUBCNL, PCLAF, BIRC2, KRTAP12-3, XTBD1,
ALG3, FBXO16, BLMH, CCDC88A, CPXM1, CEP192, IL15, FAM149B1, LIAS, GTPBP4, ENO4, IL17D, BOLA3-DT, LOC150776, MARCKS, LOC100379224, KIF3B, DUSP2, TMEM94, LAMP1, KIF9, HYAL3, LINC00652, VPS35L, MAML1,
FANCM, CMC4, CENPS-CORT, COMMD4, C1orf162, CCNE2, IDH3A, PRDM10-DT, LINC00336, FANCG, HDAC11, CAND2, BRCA1, MTMR2, GRHPR, CLTCL1, FNDC11, BLTP2, METTL2B, METTL13, MIF, IDH3B, GAD1, SACK1D, DCTN3,
BICDL1, CDC6, DORIP1, LOC100270746, AP1AR, ING4, MED22, MTHFSD, AATF, ADCK1, HAUS5, GUSBP4, BTBD9, IFI27L2, ETNK2, LOC728743, CTSO, LOC100129917, AFDN-DT, HNRNPA2B1, GMPR, MAEA, ATP1A1-AS1, IRF6, APOL1,
EDC3, METTL18, DHX58, CFAP299, COX16, DNAJC30, ADAT3, LIMK2, CKLF-CMTM1, CRTC1, EOLA1, MIR1915, HIRIP3, MED30, GFPT1, CD8A, LOC389705, G6PC3, BRPF1, MPP1, CCDC169, FOXRED2, FAM110C, C11orf21, COQ8A,
KIF18B, DDX49, LIPT1, LOC220729, TEDC2, MICU3, MBTD1, GALK1, ARSA, ADI1, MYCBPAP, ADGRF3, C2orf76, MTMR14, FOXO3, APOBEC3F, CDKL2, SPRING1, CRIP3, DGCR6L, ERAL1, CAMSAP2, FLVCR1, ANKMY2, APOO,
DAAM1, ATP5MC3, ING5, CD99P1, ECPAS, ANKS1A, LRRC1, DDX46, MTHFD2, ERCC6, CPSF3, JPX, DSN1, F11R, MYH10, EOMES, MLYCD, KCTD9, COX15, DET1, ADK, CCDC88B, CLCN5, IFT20, EIF3D,
EEF1DP3, IL7, MTF1, CEP70, LSP1, LTAP1, DBF4, FAM168A, MFGE8, COPG2, DHX8, ANAPC7, HMGXB3, HARS2, CRK, LOC100294362, MTIF2, ACSL1, LOC100272217, EXOSC2, ANKRD26, MIR423, ASF1B, AARS2, ARHGAP11A,
LAS1L, LPCAT4, HYI, FAM161B, DYNC2LI1, LMBR1, HSD52, AIDA, KREMEN1, MAP2K2, ACBD6, MSRA, GNS, BROX, LOC643770, DARS1, QTMAN, TENT5A, HAUS4, FNIP2, C1orf50, MYLK-AS1, CPNE8, ECSIT, MARVELD2,
GTF2F2, MIR762, CCNG2, LOC100507053, EIF2B3, CEP19, MBIP, BLVRB, MON1A, COMT, COPE, AURKAIP1, JRK, LOC283194, ACOX1, CAPN10, ARL2-SNX15, ALKBH1, CNEP1R1, CYB561A3, EBPL, MAP3K13, DEGS1, CHCHD10, ETF1,
H4C1, DHDDS, ANKRD40, BTAF1, AIRIM, LOC554206, KIF14, FMO4, CSNK2A2, LOC100630923, FAM167A, CHTF18, EMC3, CCDC121, CASP6, MDH2, LOC389247, HACD4, COQ6, MAN2C1, ITM2C, ISCA1, FAM193B, SPACA9, INO80E,
LUC7L2, MLF2, DNAH6, HMSD, FGFR1OP2, DEMA1, ISCA2, CFAP210, ARMC7, MAN2B2, LHFPL1, CREG1, MRPL58, IER5L, MYCBP, DAGLB, CHERP, AKR1A1, SMIM29, CEP152, COX4I1, OTULINL, MOSMO, DDOST, ALG14,
ITGA3, MED29, SANBR, GPRASP3, DYNLRB1, AP1M1, MDM2, DHRS3, BYSL, LOC644656, ERI3, COX14, AFG1L, LSM7, FAM120AOS, FAM3A, ABHD18, MRPS18C, CCDC6, ALDH4A1, BBS2, ANKRD18DP, DCAF4, CDC16, GLMP,
B3GALNT2, MYB, DHX35, DTNB, GAS5, ECHDC2, BORCS7-ASMT, FAM24B-CUZD1, MVK, CDC23, COLGALT1, AMDHD1, MVD, ATL2, MFSD2A, CFAP410, BRD8, GNPDA2, GPR137B, AASDH, MRPS26, ARMH4, ATP8B2, MCF2L, DBI,
DUSP18, ALDH6A1, LEPROT, FAM174A, CIPC, LOC100129518, FAM89A, MIR4707, MIR4469, DCAF6, COPRS, DPH2, CAMKK1, ESRP1, CLUH, H2AC15, MXD4, MCM10, CEP41, INAFM1, EGR4, FKTN, HEATR5A, MRPS14, CPSF7,
LPIN2, CCDC141, AIFM2, MMAA, DCBLD1, EEF1AKMT2, FKBP8, GID4, CEP162, AP3B1, MAN1B1, ALKBH3, KCNMB4, CCDC107, CCDC136, GPA33, ARMC5, CKS2, MED18, KLHDC9, KCTD11, GCA, METAP1D, KNSTRN, DENND5A,
EXO1, EZH1, MAP4K1, BCL7C, GLMN, H4C3, CYRIB, CYSTM1, CASC3, CEP290, MIR3936HG, LOC100132891, CHPT1, ASH2L, GOLM2, ARMC6, EFCAB6, ECI1, BZW1, CDC73, CPD, GINM1, STUM, CIAO2B, DCTN6,
GLB1, BEX4, H2BC21, FMC1, KCTD16, GMPPA, FHIP2B, FZD2, MOCOS, FAM219A, AK5, GRWD1, MAP3K9, LSM14B, MRPS2, C19orf47, LOC100130987, MRE11, COPS2, INO80, CCDC191, KATNAL1, METTL2A, ACSS1, KLHDC2,
BAX, KCNQ5, COPB1, ARRB1, DNMBP, MCM3AP, ARL15, ANAPC15, GPC5, KDSR, ARHGAP31, ATG3, DUSP10, GCSH, ATP5MC1, ABHD11, MCM5, CLINT1, RMC1, KIFBP, HES1, CRY2, GNPNAT1, ATP1B3, LASP1,
HSD17B10, LBX2, CDKN2A, EMC2, CD37, GOLPH3L, DMAC2, BZW2, ACER2, MARCHF3, IFT172, IMPA2, HABP4, CDH24, AXDND1, C6orf120, MSL3B, YJU2B, MAK, LINC00467, INTS4, DTX4, CHM, DHRS12, DEAF1,
BOP1, ANKFY1, DLX4, LOC729609, CNOT3, C22orf23, FGL2, CYCS, BNIP3, MAPK3, FASN, IVD, FNDC3B, FADS3, DTX3, CARF, DPY19L2P2, FHIP1A, MTG2, C19orf73, HSD11B1, ISOC2, GPT2, CTSF, MIR3178,
HTR7, ANKRD27, BMF, FAM234A, BCAS3, AFDN, CFAP36, EIF2B1, CKAP5, ABLIM2, ARMCX5-GPRASP2, CFAP92, ARHGAP33, FAM24B, ENPP2, BCS1L, MORN2, ASAP3, FHIT, CFAP263, MMP15, ISY1, CCDC124, HAR1B, TMEM250,
C19orf44, CKLF, MIR3680-1, CDIN1, CALHM6, IMPA1, BABAM1, CYC1, ARHGAP12, ABHD15, HEBP1, DDX60, EMC8, HMGCL, ITGA2, HDHD2, HEATR1, HIRA, DCXR, C1R, BCCIP, MCTS2, CFAP276, EMC4, BLZF1,
LHFPL6, CACFD1, LCLAT1, GNL3, CACTIN, EFTUD2, CDKN2B-AS1, LOC100129361, HCG11, MTERF1, AKR1B1, DDX51, COX7A2, MTHFD2L, CHTF8, LOC100289230, MTFR2, MBOAT2, HASPIN, AFTPH, ITGB1BP1, DDX31, LY6E-DT, IBA57, ADPRH,
FKRP, ELP1, ACCS, IFNGR1, ADH5, LOC728392, CHLSN, GLYCTK, LINC00469, DNAJA3, MMADHC, MIMS1, KLHL2, JAGN1, GNPTAB, MMAB, FAM168B, EPOP, CEP43, RTL8C, MIB1, APEX2, CABIN1, CWC25, GHITM,
APIP, ICAM3, CYB5A, CH25H, FAM32A, MYCL, FBH1, FBXL20, CENPA, DHX33, HSDL2, CTTN, ELP5, SLC75A1, MRPL13, AP1S3, ANXA2R, ARFGAP1, DACT1, ARMH1, GTF3C1, CTCF, KLHL24, CFAP20DC, DHFR,
GEN1, ACSL4, EXOC3, EDN1, MXD3, DECR2, KDM4C, C7orf25, BANP, DPP3, CMSS1, IPPK, HCG25, LLPH, HSPA14, FTO, MTCH2, GINS1, CDKL3, LOC100132356, C12orf60, F2RL1, CHCHD3, DAB2, GNL3L,
BACE1, ACTR10, CHRNE, DYNC2H1, PEX39, CARS1, ARPC4-TTLL3, BRCC3, GOLGA8B, ASPH, HSPA4, LOC100270804, CETN3, CHST2, H2BC18, CLNS1A, LAPTM4B, HTT, LRRC8D, AACS, GSTP1, ETFA, WHRN, EIF2AK3, EPG5,
ANKIB1, EFNB1, ACOT4, LOC100268168, LOC339803, GLB1L2, GRK3, CWC27, PUDP, MARCHF2, HOMER1, FLCN, CDK5RAP1, ITPR3, MRPL45, CRYL1, FBXO8, BTN2A3P, BST2, FAAP100, FIGNL1, MTFR1, MRPL20, CCT6B, CMPK1,
HMCES, ASCC1, CHCHD5, DNAAF4-CCPG1, MTBP, ARHGAP4, CLBA1, IRAK1, GCC1, HOXB4, IFFO1, FANCD2, BCKDHB, CAT, BBS10, DPY30, HECTD2, ASB1, AK8, LTA4H, JMJD4, LMAN2L, H2BC5, FERMT3, CNTNAP1,
FAM135A, MT1F, MIR21, LIN7B, GKAP1, LRWD1, KCTD20, CLN6, MAU2, NAXE, JRKL, DNAL4, ACER3, CEP350, DESI1, CENPF, GTSE1-DT, COMMD1, TLNRD1, MAGEF1, CSAD, IGF2R, HEATR6, STMP1, ERBIN,
TWNK, CCNJ, MRPS21, ACVR1, C3orf52, FAM204A, ACAP3, CFAP43, FAM217B, MIR155, AP4B1, LACTB2, MIR425, EEPD1, CNPY4, FAM241B, HDAC8, LIMK1, CNP, KLHL23, ELP4, KRIT1, ATP9B, PUM3, MICU2,
CDKL5, CPTP, CHRNA5, LONRF1, IMPDH1, B9D2, ACOT7, DPP9, IL12A, COIL, MYO1D, COG6, IL21, MEAF6, CCPG1, AGTPBP1, CHAF1B, CNOT10, DERL2, CFAP97, CENPM, CDKN3, IP6K1, AP3M1, DNAJC3,
MBTPS2, ARL6, JAKMIP2, MGMT, APMAP, ALDH1B1, GATC, MACIR, EFHC1, DUS2, DUSP3, ESR2, CYB5R4, FGGY, DSCC1, BCAS4, EFNA1, EIF4EBP1, C9orf72, KIF26B, FIRRM, IST1, ACO1, APOBEC3C, ARHGEF18,
JKAMP, ETFB, MAP1LC3B2, LINC00574, EXOC1, CPQ, AGO3, ATG10, FAAP24, FAM86DP, DNASE1L1, METTL1, H4C6, APOM, BLOC1S3, BUB1B, ABL2, MIPEP, FAM86EP, MIS18A, AVPI1, CIRSR, MASTL, MCRS1, B3GLCT,
MRTO4, ITGB3BP, MPV17, DNPEP, CHMP1A, AMOT, MED20, DNAJA2, CINP, MRPS11, LOC100507250, GLG1, IPO13, HDAC5, DPYD, MRPS12, E2F5, MIR4651, MTERF4, AKT1S1, MIR4741, EDARADD, LOC285074, ARL6IP1, C4orf46,
LRRC34, MREG, CBFA2T2, B3GNT1, MIGA2, CBX3, LRPAP1, BRCA2, HEXA-AS1, CC2D2B, FBXW8, CUL2, ARID4A, RMP64, DLGAP5, DACT3, MRPS25, DHCR24, LYSMD1, DNAJC6, C19orf25, GATAD1, LINC00173, IFT122, DOCK8-AS1,
EXTL3, GBP1P1, ENPP1, MOSPD2, C19orf48P, MIR4638, CETN2, GOLGB1, CDK20, DNAL1, DTWD1, LRTOMT, IPO7, HECTD1, DBF4B, GTF3C3, INCENP, AIG1, MED6, MARCHF5, DTYMK, EOGT, CEP55, LGALS17A, ETAA1,
GBP2, LOC100133091, EEF1E1-BLOC1S5, KLHL18, MBTPS1, LOC729506, ETV4, KLC1, LEPR, HSD11B1L, EEF2, IFT52, CENPE, BBS12, CIP2A, CEP250, MIR3913-1, LZTR1, MIR596, E2F3, MAK16, BCL6B, DNAJB2, KIF20A, HEXB,
FDXR, BCL2L12, CWC22, ANKS3, MUM1, BUB1, CTIF, KLHL3, CHIC1, HOPX, CCDC28A, GIN1, EPS15L1, LCORL, KCTD17, KLHL26, CDK10, ERMARD, FNIP1, GFER, LENG9, CEP112, CCDC163, LMNTD2, ANKRD16,
CABLES2, CENPU, DISP1, CCT6A2P, ATF5, GFOD2, MRTFB, MEGF8, ECH1, MEX3B, LRRFIP2, MAGOHB, CLDN12, ZFTA, LRAT, ATP6V1F, C5orf22, LGALS3BP, ABCB9, CREBRF, FAM86C1P, BLOC1S5-TXNDC5, HSF2, DLEC1, VPS26C,
MIR4738, BIN1, ARL2BP, ATAD2, AP4E1, C1orf115, MTMR8, ALAS1, KCNK6, HEBP2, CCDC186, ATM, DDX52, DENND3, AP1B1, ATP6V1H, CCDC43, SLC67A2, CHKB-CPT1B, MRPS28, NIPSNAP2, C11orf91, GART, ALDH18A1, IRF4,
DYNC1LI2, EIF2B2, GPR176, ALDOC, JOSD2, HAGH, LINC00471, ARHGAP10, CFAP119, LIPT2, IFT88, CAPN5, MIR3184, CD2BP2, MRPS33, CNIH3, HECTD4, NICOL1, GNPTG, DNAAF8, DARS2, BLOC1S4, DPY19L4, ODAD3, KIAA0825,
MALSU1, DNAJC25-GNG10, FBXW9, MC1R, DDX12P, BLOC1S5, INPP4B, BPHL, GUF1, KATNB1, BMP2K, C17orf100, ACBD4, DNMT3B, CARMIL3, GTPBP3, FCHSD1, MIDN, GPRC5A, EIF5, CXorf58, MAGEH1, DEF8, EPB41, LARP1B,
DCLRE1A, DPEP2, AVEN, CRPPA, LYSMD2, DLL4, AURKA, MLX, AKR7A2, HGS, PHETA2, CDC42EP2, LOC100131655, LOC339529, PIMREG, AXIN2, ATG101, BRMS1L, GTF2F1, CDK19, ESPL1, IKBKB, HERC3, MAPKAPK2, CCNA2,
CANT1, MIR1204, LSS, HSPE1-MOB4, LRP1, CHKB, DYNLRB2, BORA, CCDC126, ASAH2B, DNAH3, CENPL, MRM1, ALDH5A1, BRPF3, GSTZ1, ICAM1, EIF2AK1, BST1, BORCS7, MPC1, KTN1, CD101, LIMS1, CPT1C,
CLCC1, CHCHD6, CCDC152, CTNS, CEP76, CDR2L, DTNBP1, IFT81, DNAJB4, C7orf57, LOC100505622, BRME1, ALG10B, BUD13, KCNQ1OT1, LOC645513, MLLT3, PALS1, CCDC7, CD83, GATB, SLF1, GSTO2, TIMM29, AFG3L2,
KIAA0319L, DVL3, EID2, LOC643923, FUNDC1, FDX2, HPS5, GPR161, FBXO30, MFAP3L, GTF2H3, MESD, DYM, CDCP1, KBTBD4, DBNDD2, HIGD2B, CYB5D1, MED16, CUTC, HENMT1, DMAP1, COA8, CEP104, CR1L,
LOC100288181, SPOUT1, CAV2, MOB3C, HSCB, GALNT2, MTA1, FAHD1, GPALPP1, LMCD1, HCG4, BOLA3, MGC72080, CCDC83, LYRM9, COA6, ATP6AP1, CIRBP-AS1, LOC100131347, CCDC93, GGACT, LPAR2, LSM1, POLR1G, DDX55,
ENY2, IFNLR1, MT1DP, CCS, AURKB, MRPS23, BCKDK, H2AC20, ISM1, ACP1, DDX11, MRPS22, ABHD17B, FBXL18, CDKN2B, DHODH, GK, CFAP70, ID1, MIR3665, HVCN1, DRAM1, ERCC1, ELOVL1, ACIN1,
DHX29, CXCR3, CHFR, CLMN, HEXA, HYKK, MOB1B, MECR, MAST2, DIP2A, CHST14, IFIH1, LMF2, BAMBI, LOC642236, ASB8, CLCN7, COPG1, FANCF, FXYD7, MX1, ARID3A, FAM76A, EFR3B, ARIH2OS,
GSS, ATXN7L2, ALG11, ERGIC3, CLTB, ENDOV, CSTF1, EMC7, DDX50, DCTPP1, GTF2A2, ASCC2, BLVRA, MSI2, AOX1, MIR4470, ERCC6L2-AS1, CCNF, ARMC8, EFCAB13, FBXL6, PHAF1, GANC, AGBL3, CCDC57,
MIER3, IMPDH2, CPLANE1, DOCK9, ACY3, C1orf74, H2AC11, EMC1, GLI4, GTSE1, ARL13B, KATNIP, GBE1, FERRY3, FAM222B, ABAT, MKS1, FBXW7, BSDC1, IFIT3, LOC100287944, HAPLN3, AGL, ETNPPL, ATP8A1,
VMA22, HDAC1, ICA1L, ACOT9, MRPL1, EDEM3, DIS3L, ANAPC1, CTNNAL1, BTBD8, FOXM1, MTCP1, BAD, KIAA1143, MTFR1L, MAP10, EPHX4, CPAP, C6orf52, CAPZA2, KLHL35, TSLIG3A, COPS7A, ELOVL4, MRPL4,
CISD2, DZIP3, HOXB2, MRPS9, TNFRSF10A-DT, ACACA, PRXL2A, GGCX, SLC71A3P, CTDP1, HIP1, MELK, AKAP7, CDCA5, MAPK11, CLSPN, ENOX2, ALKBH6, LRP11, ABCD3, BOLL, C2orf69, BBS5, CREB3L2, KCTD21,
CYBC1, MANBAL, DNAJC17, MVB12A, MPPE1, ANXA7, DNAAF9, ANTKMT, ISY1-RAB43, CAMK1D, ANKH, CCDC122, LANCL1, CHMP5, DENND10, DSEL, LOC100289561, ISOC1, H2AC16, LHPP, ABL1, SMIM26, IGBP1, HMGCR, FAM171B,
ARMCX4, MIR4665, CCNYL1, ALOX15P1, G6PD, GSTM4, MIR2110, ATAD2B, FKBP15, GFM2, CDC25A, MCCC1, GALE, EFHD1, WASHC5, CCDC87, C8orf33, ATF7IP2, CCDC134, FAM131B, MAP3K10, KPTN, MIR4710, GARRE1, FBXL9P,
KCTD10, LYPLA2, DNASE2, GPS2, C12orf43, HMGN4, BSCL2, MIR4482, AGGF1, CIDECP1, ELAVL1, C1orf220, ETFDH, HSF1, CCDC22, COQ9, CDC25C, KIAA0319, ERBB2, MIR760, CEP63, EEF1AKMT3, GPX1, COQ3, APEH,
ASXL2, FSIP1, MICALL2, HOXB9, DIAPH3, HYOU1, CENPN, DYNC1LI1, INKA1, FLOT2, FBXO10, ZNF473CR, ACVR1B, BMI1, ENKD1, ADAM17, ABRAXAS1, LAMTOR3, INTS12, FANCI, IDH3G, COPS6, LAMTOR2, EXO5, LOC100288974,
ANKRD6, CHCHD1, C3orf62, DNAJC22, GGH, KIAA1328, MYH7B, GLCE, MTURN, KHK, LRR1, AGBL2, FSD1L, MDK, ABHD6, C10orf88, MRPL16, AFG3L1P, DXO, ANKRD35, DEPDC1, AKIRIN1, COQ4, MIR611, ABHD5,
KCNJ5-AS1, HPGD, C1GALT1C1, ATR, IAH1, DENND10P1, KBTBD7, BRI3, ABCA7, ARL16, ATRX, MIIP, CUL4A, MRPL12, FAM221A, MICAL2, AP4S1, MIR4519, DUSP12, HSD17B7, GORASP1, DNAAF11, C5orf63, MXD1, GOLGA3,
CFAP69, CCDC169-SOHLH2, DNAJC28, MCEE, DAP, IFT22, GYS1, HLA-L, CEP72, LIMA1, LAP3, ATOSA, FAR1, AIMP2, HARS1, MCOLN1, C4orf33, DHX57, FAM47E-STBD1, ATP5ME, LIPA, GGPS1, ERCC2, MAPK9, KLF8,
CNOT7, ARL10, TSLIG3B, MIR3928, GRSF1, EPB41L4A, H4C16, DYRK1A, HBEGF, FEN1, ASXL1, DDX59, FAH, CCDC184, BBOF1, GTF2H1, IRAK1BP1, FLYWCH2, RTL6, CDK5RAP2, MED23, CIT, GAA, CYB5R5, FLJ30679,
CENPS, CDC20, ANKRD36B, METTL9, FBXO5, CCT7, LOC283335, RUSF1, LNPEP, MTMR10, LRGUK, MIB2, CZIB, ANXA2, DRC4, CFDP1, COX5A, MSRB1, FSBP, ELMOD2, DRAP1, ADAT2, CHAF1A, DHX30, C11orf24,
GLDC, MEA1, MCM4, DTD1, APAF1, CHN1, CCDC181, HCCS, BANF1, FAM227B, ARL8A, ALS2, IWS1, DPM3, MED7, IFT38, HIC1, MRPL41, ABCC4, CENPC, CASP12, MRRF, LOC339874, GTF3C4, ERC1,
HS1BP3, CRACR2A, APRT, MAFG, CTU1, ARID4B, EIF4ENIF1, CCDC137, EPS8, MRPS16, LSR, ATF6B, AP2A1, CORO2A, ACOX3, LOC155060, KIF1B, MRPS24, CCNT2, EIF5A2, ACAT2, EP400, HSPE1, MRPL11, NKAPD1,
FAM201A, ALG6, DNAJC13, ARHGEF39, MAPK7, TEPSIN, LETM1, HIBCH, MNAT1, GHDC, BPNT1, KCTD18, AKAP10, DDX23, BIK, ACP2, DCUN1D1, GPAM, EIF2S3, CGN, EMC6, EEF1B2, BMS1P4, ELAPOR1, DDHD2,
LOC391322, FAM234B, CALR3, ELMOD3, GPRC5B, DKC1, LARS1, MCPH1, LRRC28, ITGAL, GGN, ACTG1, KIFC2, COX5B, ITSN1, ENDOG, ABT1, DLG4, ABCG2, CTH, C21orf58, ACAD9, LINC00265, MINDY4, KIZ,
MIEN1, FLVCR2, HACE1, ENDOD1, KIAA1586, MRPL45P2, DHDH, TOP6BL, CAPRIN2, CARD6, RAMAC, GCFC2, CSTPP1, HMMR, CEACAM1, ADISSP, IGSF9B, MPV17L2, COG1, MRPS7, KIF27, FITM2, AQP11, MTX3, AKTIP,
FAHD2A, DGAT1, FIZ1, ACY1, DCAF13, LOC652276, REX1BD, AREL1, LRIG2, FUBP3, HAT1, MMACHC, MCRIP1, GPHN, BLCAP, DHRS7B, GAS2L1, MRPL3, C16orf46, CIAPIN1, EHD3, GDPD5, ATG13, L3HYPDH, ATG4D,
LACTB, LARS2, HMG20B, CALM3, MATR3, DEK, HARBI1, FBXO38, MBLAC2, COMMD5, HDAC6, CDK7, LOC730101, MRPS30, PSME3IP1, DHX38, ASPSCR1, CHD9, HINT2, LY6E, CYB561D2, CXCL16, GPKOW, ME2, EIF1AY,
ARMC9, CYB561, LRRC20, MTAP, DUSP23, ALMS1, GTF2E1, CC2D1A, GSTT1, CDK1, LOC728752, ANO10, CHAC1, MARK4, FDXACB1, APH1B, ADAM8, GPR37, EPB41L5, EIF4EBP3, ERLIN1, AMIGO1, HIBADH, ACTN1, ARPC4,
LRP6, CRYZ, ARL4A, JPH1, C18ORF21, DROSHA, HNRNPUL2, ANXA5, LOC646903, AGO1, BBS4, ALDH3A2, ARFGAP3, KDM5B, KRTAP16-1, MRPS17, HADHB, KIAA0930, CCDC13, GRIPAP1, GZF1, AMACR, CEPT1, ANAPC2, ERCC4,
ABCA5, BMS1, LOC399815, ERO1B, COA4, LYRM2, ECE2, COQ5, MIR152, DSTYK, MBD4, MIR4322, CCDC24, ARL2

Set: H3K4me3_CD4+ CD25- CD45RO+ Memory Primary Cells
